Organism: Homo sapiens
Source: Harmonizome
curated annotations of genes with molecular functions

## electron transporter, transferring electrons from coqh2-cytochrome c reductase complex and cytochrome c oxidase complex activity
Enables the directed movement of electrons from the CoQH2-cytochrome c reductase complex and the cytochrome c oxidase complex. (Gene Ontology, GO_0045155)
Genes: CYC1, CYCS

## dopamine neurotransmitter receptor activity, coupled via gi/go
Combining with the neurotransmitter dopamine and activating adenylate cyclase via coupling to Gi/Go to initiate a change in cell activity. (Gene Ontology, GO_0001591)
Genes: DRD2, DRD3, DRD4

## inositol-1,4,5-trisphosphate 5-phosphatase activity
Catalysis of the reaction: 1D-myo-inositol 1,4,5-trisphosphate + H2O = 1D-myo-inositol 1,4-bisphosphate + phosphate. (Gene Ontology, GO_0052658)
Genes: INPP5A, INPP5B, INPP5J, INPP5K

## phosphatidylinositol-4,5-bisphosphate 3-kinase activity
Catalysis of the reaction: 1-phosphatidyl-1D-myo-inositol 4,5-bisphosphate + ATP = a 1-phosphatidyl-1D-myo-inositol 3,4,5-trisphosphate + ADP + 2 H(+). (Gene Ontology, GO_0046934)
Genes: PIK3CA, PIK3CB, PIK3CD, PIK3CG, PIK3R6

## 8-oxo-7,8-dihydroguanine dna n-glycosylase activity
Catalysis of the removal of 8-oxo-7,8-dihydroguanine bases by cleaving the N-C1' glycosidic bond between the oxidized purine and the deoxyribose sugar. (Gene Ontology, GO_0034039)
Genes: OGG1

## platelet-derived growth factor beta-receptor activity
Combining with platelet-derived growth factor isoform PDGF-BB or PDGF-AB to initiate a change in cell activity. (Gene Ontology, GO_0005019)
Genes: PDGFRB, PDGFRL

## inositol-3,4,6-trisphosphate 1-kinase activity
Catalysis of the reaction: 1D-myo-inositol 3,4,6-trisphosphate + ATP = 1D-myo-inositol 1,3,4,6-tetrakisphosphate + ADP + 2 H(+). (Gene Ontology, GO_0052835)
Genes: ITPK1

## n-acetylglucosamine-6-phosphate deacetylase activity
Catalysis of the reaction: N-acetyl-D-glucosamine 6-phosphate + H2O = D-glucosamine 6-phosphate + acetate. (Gene Ontology, GO_0008448)
Genes: AMDHD2

## transforming growth factor beta receptor activity, type ii
Combining with transforming growth factor beta to initiate a change in cell activity; upon ligand binding, binds to and catalyzes the phosphorylation of a type I TGF-beta receptor. (Gene Ontology, GO_0005026)
Genes: AMHR2, TGFBR2

## alanine transmembrane transporter activity
Catalysis of the transfer of alanine from one side of a membrane to the other. Alanine is 2-aminopropanoic acid. (Gene Ontology, GO_0022858)
Genes: SLC1A4, SLC36A1, SLC36A2, SLC36A3, SLC38A3, SLC38A7

## alpha-amino-3-hydroxy-5-methyl-4-isoxazole propionate selective glutamate receptor activity
An ionotropic glutamate receptor activity that exhibits fast gating by glutamate and acts by opening a cation channel permeable to sodium, potassium, and, in the absence of a GluR2 subunit, calcium. (Gene Ontology, GO_0004971)
Genes: GRIA1, GRIA2, GRIA3, GRIA4

## type 2 galanin receptor binding
Interacting selectively and non-covalently with a type 2 galanin receptor. (Gene Ontology, GO_0031765)
Genes: GAL

## mhc class ib protein binding, via antigen binding groove
Interacting selectively and non-covalently with major histocompatibility complex class Ib molecules via the antigen binding groove. (Gene Ontology, GO_0023030)
Genes: KLRD1

## type 1 parathyroid hormone receptor binding
Interacting selectively and non-covalently with a type 1 parathyroid hormone receptor. (Gene Ontology, GO_0031857)
Genes: PTH

## prostaglandin d receptor activity
Combining with prostaglandin D (PGD(2)) to initiate a change in cell activity. (Gene Ontology, GO_0004956)
Genes: PTGDR, PTGDR2

## glucuronosyl-n-acetylgalactosaminyl-proteoglycan 4-beta-n-acetylgalactosaminyltransferase activity
Catalysis of the reaction: D-glucuronyl-N-acetyl-1,3-beta-D-galactosaminylproteoglycan + UDP-N-acetylgalactosamine = N-acetyl-D-galactosaminyl-1,4-beta-D-glucuronyl-N-acetyl-1,3-beta-D-galactosaminylproteoglycan + UDP. (Gene Ontology, GO_0047238)
Genes: CHPF, CHSY1, CHSY3, CSGALNACT1

## 11-beta-hydroxysteroid dehydrogenase (nadp+) activity
Genes: HSD11B1

## ferrous iron uptake transmembrane transporter activity
Catalysis of the transfer of a solute or solutes from one side of a membrane to the other according to the reaction: Fe2+(out) + energy = Fe2+(in). (Gene Ontology, GO_0015639)
Genes: SLC11A2

## estrogen-activated sequence-specific dna binding rna polymerase ii transcription factor activity
Combining with estrogen and transmitting the signal to the transcriptional machinery by interacting selectively and non-covalently with a specific DNA sequence in order to modulate transcription by RNA polymerase II. (Gene Ontology, GO_0038052)
Genes: ESR1

## ep4 subtype prostaglandin e2 receptor binding
Interacting selectively and non-covalently with an EP4 subtype prostaglandin E2 receptor. (Gene Ontology, GO_0031867)
Genes: FEM1A

## macrophage colony-stimulating factor receptor binding
Interacting selectively and non-covalently with the macrophage colony-stimulating factor receptor. (Gene Ontology, GO_0005157)
Genes: CSF1, IL34

## prostaglandin j receptor activity
Combining with prostaglandin J (PGJ(2)), a metabolite of prostaglandin D (PGD(2)) to initiate a change in cell activity. (Gene Ontology, GO_0001785)
Genes: PTGDR, PTGDR2

## serine c-palmitoyltransferase activity
Catalysis of the reaction: L-serine + H(+) + palmitoyl-CoA = 3-dehydrosphinganine + CO(2) + CoA. (Gene Ontology, GO_0004758)
Genes: SPTLC1, SPTLC2, SPTLC3, SPTSSA, SPTSSB

## mu-type opioid receptor binding
Interacting selectively and non-covalently with a mu-type opioid receptor. (Gene Ontology, GO_0031852)
Genes: FLNA, GNAO1, GNAS, WLS

## oxidoreductase activity, acting on ch or ch2 groups, oxygen as acceptor
Catalysis of an oxidation-reduction (redox) reaction in which a CH2 group acts as a hydrogen or electron donor and reduces an oxygen molecule. (Gene Ontology, GO_0016727)
Genes: XDH

## 11-beta-hydroxysteroid dehydrogenase [nad(p)] activity
Genes: HSD11B1, HSD11B2

## gamma-aminobutyric acid transmembrane transporter activity
Catalysis of the transfer of gamma-aminobutyric acid from one side of a membrane to the other. Gamma-aminobutyric acid is 4-aminobutyrate (GABA). (Gene Ontology, GO_0015185)
Genes: SLC32A1, SLC6A1, SLC6A11, SLC6A12, SLC6A13

## inositol-1,3,4,5-tetrakisphosphate 3-phosphatase activity
Catalysis of the reaction: inositol-1,3,4,5-tetrakisphosphate + H2O = inositol-1,4,5-trisphosphate + phosphate. (Gene Ontology, GO_0051717)
Genes: PTEN

## oxidoreductase activity, acting on the ch-oh group of donors, oxygen as acceptor
Catalysis of an oxidation-reduction (redox) reaction in which a CH-OH group acts as a hydrogen or electron donor and reduces an oxygen molecule. (Gene Ontology, GO_0016899)
Genes: ALDH3A2, HAO1, HAO2

## type 1 melanocortin receptor binding
Interacting selectively and non-covalently with a type 1 melanocortin receptor. (Gene Ontology, GO_0070996)
Genes: MRAP, MRAP2, POMC


Collection: GO Molecular Function Annotations
